# aromatic compound biosynthetic process

Organism: Mus musculus
Source: miEAA, miRPathDB GO Biological process mature

microRNAs (5):
- mmu-miR-1932
- mmu-miR-206-3p
- mmu-miR-369-5p
- mmu-miR-450a-5p
- mmu-miR-713
